Cell type: Megakaryocyte, Immune_plus
Species: Homo sapiens
Database: ScType database
Tissue: Immune_plus

Expressed markers (7):
GP9, CD41a, CXCR4, ITGA2B, MPL, ITGB3, GP1BA
